Organism: Rattus norvegicus
Source: miEAA, Cellular miRNAome Highly expressed mature

microRNAs (11):
- rno-miR-19b-3p
- rno-miR-342-3p
- rno-miR-140-3p
- rno-miR-191a-5p
- rno-miR-103-3p
- rno-miR-150-5p
- rno-miR-142-5p
- rno-miR-16-5p
- rno-miR-155-5p
- rno-miR-29a-3p
- rno-miR-21-5p

microRNA set: Highly expressed in B lymphocyte
